PTPRZ1
Homo sapiens, miEAA, miRTarBase mature

microRNAs (3):
- hsa-miR-124-3p
- hsa-miR-181a-5p
- hsa-miR-200c-3p
